Organism: Homo sapiens
Source: miEAA, GO Annotations indirect mature

microRNAs (10):
hsa-miR-93-5p, hsa-miR-320a-3p, hsa-miR-127-3p, hsa-miR-30a-3p, hsa-miR-625-3p, hsa-miR-124-3p, hsa-miR-320c, hsa-let-7c-5p, hsa-miR-125a-3p, hsa-miR-214-3p

microRNA set: positive regulation of lactation (GO:1903489)
